protein localization to synapse (GO:0035418)
Mus musculus, miEAA, GO Annotations indirect mature

microRNAs (79):
- mmu-miR-466l-3p
- mmu-miR-218-5p
- mmu-miR-466h-3p
- mmu-miR-5101
- mmu-miR-495-3p
- mmu-miR-24-3p
- mmu-miR-758-3p
- mmu-miR-425-5p
- mmu-miR-335-3p
- mmu-miR-362-3p
- mmu-miR-200c-3p
- mmu-miR-592-5p
- mmu-miR-30e-5p
- mmu-miR-297b-5p
- mmu-miR-1b-5p
- mmu-miR-466l-5p
- mmu-miR-1897-5p
- mmu-miR-466k
- mmu-miR-384-3p
- mmu-miR-342-3p
- mmu-miR-764-5p
- mmu-miR-466i-3p
- mmu-miR-195a-5p
- mmu-miR-101b-3p
- mmu-miR-466a-3p
- mmu-miR-466d-3p
- mmu-miR-876-5p
- mmu-miR-466e-3p
- mmu-miR-103-3p
- mmu-miR-467g
- mmu-miR-214-3p
- mmu-let-7b-5p
- mmu-miR-199a-3p
- mmu-miR-466c-3p
- mmu-miR-329-3p
- mmu-miR-466i-5p
- mmu-miR-669n
- mmu-miR-129-5p
- mmu-miR-136-5p
- mmu-miR-1929-5p
- mmu-miR-466d-5p
- mmu-miR-489-3p
- mmu-miR-541-5p
- mmu-miR-3097-3p
- mmu-miR-324-3p
- mmu-miR-1192
- mmu-miR-15a-5p
- mmu-miR-101a-3p
- mmu-miR-297b-3p
- mmu-miR-377-3p
- mmu-miR-743b-5p
- mmu-miR-1896
- mmu-miR-144-3p
- mmu-miR-3473c
- mmu-miR-1906
- mmu-miR-9-5p
- mmu-miR-466p-3p
- mmu-miR-466b-3p
- mmu-miR-1958
- mmu-miR-202-5p
- mmu-miR-301b-3p
- mmu-miR-497a-5p
- mmu-miR-761
- mmu-miR-340-5p
- mmu-miR-297c-5p
- mmu-miR-26a-5p
- mmu-miR-15b-5p
- mmu-miR-466m-3p
- mmu-miR-7b-5p
- mmu-miR-1907
- mmu-miR-107-3p
- mmu-miR-322-5p
- mmu-miR-466f-3p
- mmu-miR-466o-3p
- mmu-miR-19b-3p
- mmu-miR-297a-5p
- mmu-miR-16-5p
- mmu-miR-717
- mmu-miR-5119
